Organism: Homo sapiens
Source: DSigDB
Evidence: ChEMBL activity

Targets (3):
- EHMT2 (euchromatic histone lysine methyltransferase 2): Potency 12589.3 nM
- GAA (alpha glucosidase): Potency 6309.6 nM
- KDM4E (lysine demethylase 4E): Potency 1778.3 nM

Compound: Hyperoside
